ZNF681 (zinc finger protein 681)
Homo sapiens, ChEA3 tissue library, skin

Content: genes co-expressed with the factor in samples of this tissue

Co-expressed genes (300):
GLB1L3, ZNF431, ZFP14, FAM221A, PANK1, OCLN, MANSC1, EIF4E, ZNF677, AK7, ZFAND6, ZBTB43, ABHD18, SLC15A1, CA13, LRIG2, RORB, ZNF626, PPM1B, SRRM1, ZNF345, FAM153B, AC025335.1, ZC2HC1A, PCMTD1,
SCAI, TRA2A, ZNF273, MTHFD2L, GLTP, ZNF548, ZNF726, NDUFA5, MBTD1, L3MBTL4, SPAG16, REST, ALG13, HNRNPH1, HYCC2, SEH1L, ELMOD1, STYX, GLCCI1, GABPB2, P2RY1, ANKRD46, RPL23, ZNF738, SNIP1,
MPZL3, YTHDC1, EAF1, CH507-9B2.9, SIAH1, ZNF714, ZNG1F, SMIM14, CDC37L1, TFAP2C, ETFBKMT, GABARAPL2, KMT2E, ATF7IP2, CLPX, ZNF90, CTD-2287O16.1, FAM153A, CNTD1, MYB, ZBTB25, NAP1L2, PGGT1B, KDM2B, COIL,
ZNF829, ZNF224, BKGD, BRWD3, FAM204A, RAB1A, CNTNAP3B, PSMG4, NACA4P, RNF125, UVSSA, ZNF675, RP5-1000K24.2, RFFL, AADACL2, RP11-255H23.2, YTHDF2, SRGAP2C, MAT2B, RAB21, PTGR2, RIMS2, DZANK1, PPP4R3A, LINC02210,
MPIG6B, RCOR3, CHST6, C1orf210, GIPC2, NEBL, C11orf71, KIF21A, MYLK4, C1orf56, IQANK1, C2orf69, ZNF850, PREPL, ZC3H8, PSMD5, SLC71A3P, NPY1R, HDIP1, SRP19, UBE2B, SLC60A2, TM2D1, FAM135A, USP32P1,
RP1-278E11.3, LYRM7, ARGLU1, AC005251.3, CTD-2290C23.1, OARD1, TRIM58, ZBTB18, BPIFC, NRXN3, USP6, CACNB2, NR5A2, CLCN3, ATCAY, TRIT1, PRDM1, TNFRSF13C, MEAF6, AKAP5, ZNF665, PRR19, MOB1B, FBXO3, SPATA6L,
CD1A, CLDN8, ZNF101, ARHGAP12, ZDHHC21, PPP6C, CLDN16, CFAP68, EEF1AKMT2, HPSE, TMEM170A, CRLF3, PPP1R2, ATAD2B, TMEM213, RP11-504P24.3, ENDOU, DTWD2, STXBP3, ARID4B, SUDS3, TMEM236, ADTRP, OTUD1, ZNF154,
RAB3IP, YIPF6, PTBP2, RYR3, CNOT2, LUZP2, E2F5, ZNF550, DRAXIN, CHRNA7, PDCD4, ZKSCAN3, SLC22A3, NANOG, SAG, GABRA4, KLB, USP6NL, MORN3, ZNF430, CCDC152, BCO2, CRX, RP11-35D5.4, ACADL,
CEP43, ID4, ZNF117, MAP4K5, STRC, CATSPERG, SUMO1, CTDSPL2, CD9, RP11-569G9.7, PDE6A, EYS, ZNF599, HEY2, ZNF253, PPIL3, ZNF556, RABL2A, BCL11A, CD1E, ANKRD42, TCERG1, ZNF662, LSM14A, ZNF793,
CARNMT1, RALYL, LRRC1, KIR3DX1, PPP5D1P, CTRC, CNOT7, ZNF813, H3-3B, GAN, FAM161A, THAP5, ZNF772, LDHAL6CP, TRAPPC6B, SLC47A1, RALA, CCL28, PPP2R5E, FBXW7, RP11-307A17.2, MRFAP1L1, TPTEP1, GLDN, RAB3D,
FAM76B, THUMPD1, MMD, SLC19A2, RASGEF1B, RAB2B, MKRN1, HMGN3, XK, ZNF91, POLR2M, CPEB3, PTCHD1, SGSM1, ACKR2, CDC42SE2, OR51E2, IMPACT, AFTPH, UBE4B, ZRANB2, GJA1, GRAMD1C, RAB14, GTF2IP1,
YTHDC2, PCYT1B, TM2D3, LINC02898, CCNT1, SMNDC1, RMND5A, BTC, PHYHIPL, ZNF844, FAM227A, ESCO1, GCH1, H3-3A, GEMIN6, ZBTB8B, HIPK1, SCD5, LSM11, SMARCAD1, ARHGEF35, TFDP2, DGKB, SLC25A30, ZNF418
